neuron projection regeneration
Homo sapiens, Gene Ontology annotations

The regrowth of neuronal processes such as axons or dendrites in response to their loss or damage.

Identifier: GO:0031102
Parent terms: is a regeneration; is a neuron projection development; is a cellular response to stress
Child terms with annotated genes: axon regeneration (17); dendrite regeneration (1)
Aspect: biological process
Evidence codes: IBA biological aspect of ancestor

Genes annotated directly (1):
- OMG (oligodendrocyte myelin glycoprotein): involved in, IBA

Further genes annotated to more specific terms (18):
FOLR1, JAK2, DHFR, NREP, RTN4RL1, DAG1, CTNNA1, RTN4RL2, MAP1B, MMP2, TSPO, APOA4, MTR, CSPG5, PTN, MAPK8IP3, APOD, ISL1
